# preribosome

Organism: Gallus gallus
Source: Gene Ontology annotations
Aspect: cellular component
Evidence codes: IEA electronic annotation

Any complex of pre-rRNAs, ribosomal proteins, and associated proteins formed during ribosome biogenesis.

Genes annotated directly (3):
- IMP4 (IMP4 homolog, U3 small nucleolar ribonucleoprotein): part of, IEA
- IMP3 (IMP3, U3 small nucleolar ribonucleoprotein, homolog (yeast)): part of, IEA
- BMS1 (BMS1, ribosome biogenesis factor): part of, IEA

Further genes annotated to more specific terms (79):
- AATF (apoptosis antagonizing transcription factor)
- BOP1 (block of proliferation 1)
- BYSL (bystin like)
- CASP8 (caspase 8)
- DCAF13 (DDB1 and CUL4 associated factor 13)
- DDX54 (DEAD-box helicase 54)
- DHX37 (DEAH-box helicase 37)
- DIEXF (digestive organ expansion factor homolog (zebrafish))
- DIMT1 (DIM1 dimethyladenosine transferase 1 homolog)
- DNTTIP2 (deoxynucleotidyltransferase terminal interacting protein 2)
- EBNA1BP2 (EBNA1 binding protein 2)
- EMG1 (EMG1, N1-specific pseudouridine methyltransferase)
- EXOSC10 (exosome component 10)
- FCF1 (FCF1 rRNA-processing protein)
- FSAF1 (40S small subunit processome assembly factor 1)
- FTSJ3 (FtsJ homolog 3)
- HEATR1 (HEAT repeat containing 1)
- KRR1 (KRR1, small subunit processome component homolog)
- LOC100857859 (uncharacterized LOC100857859)
- LOC107051197 (suppressor of SWI4 1 homolog)
- LTV1 (LTV1 ribosome biogenesis factor)
- MAK16 (MAK16 homolog)
- MPHOSPH10 (M-phase phosphoprotein 10)
- MRTO4 (MRT4 homolog, ribosome maturation factor)
- NAT10 (N-acetyltransferase 10)
- NOB1 (NIN1/PSMD8 binding protein 1 homolog)
- NOC2L (NOC2 like nucleolar associated transcriptional repressor)
- NOC4L (nucleolar complex associated 4 homolog)
- NOL10 (nucleolar protein 10)
- NOL6 (nucleolar protein 6)
- NOL7 (nucleolar protein 7)
- NOP14 (NOP14 nucleolar protein)
- NOP56 (NOP56 ribonucleoprotein)
- NOP58 (NOP58 ribonucleoprotein)
- NSA2 (NSA2, ribosome biogenesis homolog)
- PDCD11 (programmed cell death 11)
- PES1 (pescadillo ribosomal biogenesis factor 1)
- PNO1 (partner of NOB1 homolog)
- PRKDC (protein kinase, DNA-activated, catalytic polypeptide)
- PWP2 (PWP2 small subunit processome component)
- RIOK1 (RIO kinase 1)
- RIOK2 (RIO kinase 2)
- RIOK3 (RIO kinase 3)
- RPF1 (ribosome production factor 1 homolog)
- RPS11 (ribosomal protein S11)
- RPS12 (ribosomal protein S12)
- RPS13 (ribosomal protein S13)
- RPS15A (ribosomal protein S15a)
- RPS16 (ribosomal protein S16)
- RPS17 (ribosomal protein S17)
- RPS19BP1 (ribosomal protein S19 binding protein 1)
- RPS24 (ribosomal protein S24)
- RPS27A (ribosomal protein S27a)
- RPS28 (ribosomal protein S28)
- RPS3A (ribosomal protein S3A)
- RPS6 (ribosomal protein S6)
- RPS7 (ribosomal protein S7)
- RRP1B (ribosomal RNA processing 1B)
- RRP7A (ribosomal RNA processing 7 homolog A)
- RRP9 (ribosomal RNA processing 9, U3 small nucleolar RNA binding protein)
- RRS1 (ribosome biogenesis regulator homolog)
- SLX9 (SLX9 ribosome biogenesis factor)
- SRFBP1 (serum response factor binding protein 1)
- TBL3 (transducin beta like 3)
- UTP11 (UTP11, small subunit processome component homolog)
- UTP14A (UTP14A small subunit processome component)
- UTP15 (UTP15, small subunit processome component)
- UTP18 (UTP18, small subunit processome component)
- UTP20 (UTP20, small subunit processome component)
- UTP23 (UTP23, small subunit processome component)
- UTP3 (UTP3, small subunit processome component homolog (S. cerevisiae))
- UTP4 (UTP4, small subunit processome component)
- UTP6 (UTP6, small subunit processome component)
- WDR12 (WD repeat domain 12)
- WDR36 (WD repeat domain 36)
- WDR43 (WD repeat domain 43)
- WDR75 (WD repeat domain 75)
- XRCC5 (X-ray repair cross complementing 5)
- ZNF622 (zinc finger protein 622)

Identifier: GO:0030684
Parent terms: is a ribonucleoprotein complex
Child terms with annotated genes: 90S preribosome (21); preribosome, large subunit precursor (15); preribosome, small subunit precursor (11); small-subunit processome (58)
